Organism: Mus musculus
Source: Enrichr library MGI Mammalian Phenotype Level 4 2024
Set type: genes associated with a phenotype
Resource: http://www.informatics.jax.org/

Genes (24):
- Arx (aristaless related homeobox)
- Ccdc39 (coiled-coil domain containing 39)
- Cep135 (centrosomal protein 135)
- Cep63 (centrosomal protein 63)
- Dmrta2 (doublesex and mab-3 related transcription factor like family A2)
- Dync1h1 (dynein cytoplasmic 1 heavy chain 1)
- Eml1 (echinoderm microtubule associated protein like 1)
- Gnb1 (guanine nucleotide binding protein (G protein), beta 1)
- Hnrnpa3 (heterogeneous nuclear ribonucleoprotein A3)
- Katnb1 (katanin p80 (WD40-containing) subunit B 1)
- Kif20b (kinesin family member 20B)
- Napa (N-ethylmaleimide sensitive fusion protein attachment protein alpha)
- Pax6 (paired box 6)
- Pcnt (pericentrin (kendrin))
- Psen1 (presenilin 1)
- Ptbp2 (polypyrimidine tract binding protein 2)
- Smarca1 (SNF2 related chromatin remodeling ATPase 1)
- Sox11 (SRY (sex determining region Y)-box 11)
- Sptan1 (spectrin alpha, non-erythrocytic 1)
- TP53BP2
- Tuba1a (tubulin, alpha 1A)
- Wdfy3 (WD repeat and FYVE domain containing 3)
- Wdr62 (WD repeat domain 62)
- Zbtb18 (zinc finger and BTB domain containing 18)

Set: Abnormal Cortical Ventricular Zone Morphology MP:0008458
